# osteogenesis imperfecta

Organism: Rattus norvegicus
Source: Rat Genome Database disease ontology annotations
Evidence codes: ISO sequence orthology; ISS sequence or structural similarity

An osteochondrodysplasia that has material basis in a deficiency in type-I collagen which results in brittle bones and defective connective tissue.

Genes annotated directly (28):
- Smpd3 (sphingomyelin phosphodiesterase 3): ISS from MouseDO
- Eif2b2 (eukaryotic translation initiation factor 2B subunit beta): ISO from ClinVar PMID:11704758
- Plod2 (procollagen lysine, 2-oxoglutarate 5-dioxygenase 2): ISO from ClinVar PMID:22689593; ISO from ClinVar PMID:25086671
- Xylt2 (xylosyltransferase 2): ISO from ClinVar PMID:19014925
- Smad4 (SMAD family member 4): ISS from MouseDO
- P3h1 (prolyl 3-hydroxylase 1): ISO from ClinVar PMID:16199547; ISO from ClinVar PMID:17277775; ISO from CTD PMID:18566967
- Pls3 (plastin 3): ISO from ClinVar PMID:25741868
- Mbtps2 (membrane-bound transcription factor peptidase, site 2): ISO from ClinVar PMID:25741868
- Fkbp10 (FKBP prolyl isomerase 10): ISO from ClinVar PMID:16199547; ISO from ClinVar PMID:17576681
- Sparc (secreted protein acidic and cysteine rich): ISO from CTD PMID:1793673; ISO from ClinVar PMID:25741868
- Alpl (alkaline phosphatase, biomineralization associated): ISO from ClinVar PMID:10094560; ISO from ClinVar PMID:10332035
- Ppib (peptidylprolyl isomerase B): ISO from ClinVar PMID:21239989; ISO from ClinVar PMID:25741868
- Serpinh1 (serpin family H member 1): ISO from ClinVar PMID:25741868
- Acvr2b (activin A receptor type 2B): treatment, ISO PMID:31419601
- Ppp2r1a (protein phosphatase 2 scaffold subunit A alpha): ISO from ClinVar PMID:25741868
- Kif5b (kinesin family member 5B): ISO from ClinVar
- Sp7 (Sp7 transcription factor): ISO from ClinVar PMID:25741868
- Bmp1 (bone morphogenetic protein 1): ISO from ClinVar PMID:22482805; ISO from ClinVar PMID:24033266; ISO from ClinVar PMID:25656619
- Sftpc (surfactant protein C): ISO from ClinVar PMID:25741868
- Ifitm5 (interferon induced transmembrane protein 5): ISO from ClinVar PMID:22863190; ISO from ClinVar PMID:25741868
- Col1a1 (collagen type I alpha 1 chain): ISO from ClinVar PMID:10739762; ISO PMID:18248096; ISO PMID:18755172; 7 more | severity, ISO PMID:23079818 | treatment, ISO PMID:31419601
- Wnt1 (Wnt family member 1): ISO from ClinVar PMID:17576681
- Lrp5 (LDL receptor related protein 5): ISO from ClinVar PMID:11719191 | treatment, ISO PMID:24677211
- Snx22 (sorting nexin 22): ISO from ClinVar
- Tmem38b (transmembrane protein 38B): ISO from ClinVar PMID:24835313
- Col1a2 (collagen type I alpha 2 chain): ISO from ClinVar PMID:10027910; ISO from ClinVar PMID:10976985; ISO PMID:16705691; 4 more
- Crtap (cartilage associated protein): ISO from ClinVar PMID:16199547; ISO from CTD PMID:18566967
- Serpinf1 (serpin family F member 1): ISO from ClinVar PMID:21353196; ISO from ClinVar PMID:25741868

Further genes annotated to more specific terms (15):
- Tent5a (terminal nucleotidyltransferase 5A)
- Col5a2 (collagen type V alpha 2 chain)
- Ryr1 (ryanodine receptor 1)
- Pten (phosphatase and tensin homolog)
- Ano5 (anoctamin 5)
- Col11a1 (collagen type XI alpha 1 chain)
- Creb3l1 (cAMP responsive element binding protein 3-like 1)
- Sec24d (SEC24 homolog D, COPII component)
- Mesd (mesoderm development LRP chaperone)
- Kdelr2 (KDEL endoplasmic reticulum protein retention receptor 2)
- Phldb1 (pleckstrin homology-like domain, family B, member 1)
- Gbe1 (1,4-alpha-glucan branching enzyme 1)
- Suco (SUN domain containing ossification factor)
- Ccdc134 (coiled-coil domain containing 134)
- P4hb (prolyl 4-hydroxylase subunit beta)

Identifier: DOID:12347
Synonyms: brittle bone disease; Fragilitas Ossium; Lobstein's Disease; Lobstein's syndrome; Lobstein Disease; Lobsteins Disease
Parent terms: is a osteochondrodysplasia; is a collagen disease
Child terms with annotated genes: Bruck syndrome (2); Cole-Carpenter syndrome (2); osteoporosis-pseudoglioma syndrome (1); osteogenesis imperfecta type 1 (4); osteogenesis imperfecta type 8 (1); osteogenesis imperfecta type 7 (1); osteogenesis imperfecta type 17 (1); osteogenesis imperfecta type 3 (10); osteogenesis imperfecta type 4 (2); osteogenesis imperfecta type 2 (3); osteogenesis imperfecta type 13 (1); osteogenesis imperfecta type 14 (1); osteogenesis imperfecta type 5 (2); osteogenesis imperfecta type 16 (1); osteogenesis imperfecta type 10 (1); osteogenesis imperfecta type 15 (2); osteogenesis imperfecta type 12 (1); osteogenesis imperfecta type 9 (1); osteogenesis imperfecta type 6 (1); osteogenesis imperfecta type 11 (1); gnathodiaphyseal dysplasia (1); osteogenesis imperfecta type 19 (1); osteogenesis imperfecta type 18 (1); osteogenesis imperfecta type 20 (1); osteogenesis imperfecta type 21 (1); osteogenesis imperfecta type 22 (1); osteogenesis imperfecta type 23 (1); Combined Osteogenesis Imperfecta and Ehlers-Danlos Syndrome (2)
